# talin binding (GO:1990147)

Organism: Homo sapiens
Source: miEAA, GO Annotations indirect mature

microRNAs (4):
- hsa-miR-185-5p
- hsa-miR-192-5p
- hsa-miR-215-5p
- hsa-miR-335-5p
